Organism: Drosophila melanogaster
Source: FlyBase phenotype annotations (phenotypic class, or the anatomical structure affected)

Genes whose perturbation gives this phenotype (1):
- mam (mastermind): mam<k1514> PMID:17220884

Phenotype: antennal lobe glomerulus DA4l
DA4 glomerulus lateral to DA4m.
Identifier: FBbt:00007360
Synonyms: antennal lobe glomerulus DA4 lateral compartment; DA4l
Parent terms: is a antennal lobe glomerulus DA4; is a adult olfactory antennal lobe glomerulus
